Organism: Homo sapiens
Source: Harmonizome dataset GO Molecular Function Annotations 2015
Set type: molecular function

Genes (9):
MEN1 MSH2 MSH6 RAD51B RAD51C RAD51D XRCC2 XRCC3 YY1

Set: four-way junction dna binding
Interacting selectively and non-covalently with DNA containing four-way junctions, also known as Holliday junctions, a structure where two DNA double strands are held together by reciprocal exchange of two of the four strands, one strand each from the two original helices. (Gene Ontology, GO_0000400)
Link: http://amigo.geneontology.org/amigo/term/GO:0000400
